Relations of Homo sapiens PIP4K2A in MSigDB transcription factor motif sets, through Pathway Commons

PIP4K2A has its expression controlled by CREB1; ELK1; ESR1; ESRRA; ETS2; FOXC1; HNF4A; MTF1; MYOG; SP1; TCF3; TFDP1; ZIC3.